Embryonal Testis Carcinoma
Homo sapiens, miEAA, HMDD precursor

microRNAs (3):
- hsa-mir-513b
- hsa-mir-383
- hsa-mir-320a
